Transcription factor: lab (labial)
Organism: Drosophila melanogaster
Source: TFLink, small-scale evidence

Targets (4):
- lab (labial): electrophoretic mobility shift assay [REDfly]; PMID 20965965, 9405369
- dpp (decapentaplegic): electrophoretic mobility shift assay [REDfly]; PMID 22824425, 20965965
- CG34347 (uncharacterized protein): electrophoretic mobility shift assay [REDfly]; PMID 20965965, 20398649; electrophoretic mobility shift assay [REDfly]; PMID 20965965, 20398649
- vvl (ventral veins lacking): electrophoretic mobility shift assay [REDfly]; PMID 20965965, 31399572
